Transcription factor: NPAS2 (neuronal PAS domain protein 2)
Species: Homo sapiens
Database: TransmiR v3, ChIP-seq

Level 1: binding at a predicted promoter (9):
hsa-mir-12136 hsa-mir-1302-3 hsa-mir-153-1 hsa-mir-422a hsa-mir-4793 hsa-mir-486-1 hsa-mir-6752 hsa-mir-6883 hsa-mir-7-3

Level 2: binding at a promoter supported by high-throughput data (7):
- hsa-let-7a-1
- hsa-let-7d
- hsa-let-7f-1
- hsa-mir-1253
- hsa-mir-4485
- hsa-mir-591
- hsa-mir-6759
